Organism: Homo sapiens
Source: miEAA, TransmiR Transcription factors precursor

microRNAs (9):
hsa-mir-663a hsa-mir-4485 hsa-mir-3648-2 hsa-mir-12136 hsa-mir-10396a hsa-mir-8089 hsa-mir-8075 hsa-mir-21 hsa-mir-8078

microRNA set: GRHL3
